GO term: regulation of leukocyte migration
Species: Bos taurus
Database: Gene Ontology annotations
Description: Any process that modulates the frequency, rate, or extent of leukocyte migration.
Identifier: GO:0002685
Synonyms: regulation of immune cell migration; regulation of leucocyte migration
Parent terms: is a regulation of immune system process; is a regulation of cell migration
Regulates: regulates leukocyte migration
Child terms with annotated genes: negative regulation of leukocyte migration (17); positive regulation of leukocyte migration (60); regulation of leukocyte chemotaxis (48); regulation of cellular extravasation (18); regulation of mononuclear cell migration (60); regulation of neutrophil migration (15); regulation of eosinophil migration (1)
Aspect: biological process
Evidence codes: IEA electronic annotation; ISS sequence or structural similarity

Genes annotated directly (3):
- CXCR3 (C-X-C motif chemokine receptor 3): involved in, IEA
- PTPN22 (protein tyrosine phosphatase non-receptor type 22): involved in, IEA
- ANXA1 (annexin A1): involved in, IEA; ISS

Further genes annotated to more specific terms (97):
- A0AAA9TJD5
- ABL1 (ABL proto-oncogene 1, non-receptor tyrosine kinase)
- ADAM10 (ADAM metallopeptidase domain 10)
- ADAM17 (ADAM metallopeptidase domain 17)
- AGER (advanced glycosylation end-product specific receptor)
- AIF1 (allograft inflammatory factor 1)
- AIRE (autoimmune regulator)
- AKT1 (AKT serine/threonine kinase 1)
- APOD (apolipoprotein D)
- ASCL2 (achaete-scute family bHLH transcription factor 2)
- BCR (BCR activator of RhoGEF and GTPase)
- BST1 (bone marrow stromal cell antigen 1)
- C1QBP (complement C1q binding protein)
- C5 (complement C5)
- CAMK1D (calcium/calmodulin dependent protein kinase ID)
- CCL2 (chemokine (C-C motif) ligand 2)
- CCL3 (chemokine (C-C motif) ligand 3)
- CCL5 (C-C motif chemokine ligand 5)
- CCR1 (C-C motif chemokine receptor 1)
- CCR2 (C-C motif chemokine receptor 2)
- CCR6 (C-C motif chemokine receptor 6)
- CD69 (CD69 molecule)
- CD74 (CD74 molecule)
- CD81 (CD81 molecule)
- CD9 (CD9 molecule)
- CD99 (CD99 molecule)
- CHST2 (carbohydrate sulfotransferase 2)
- CMKLR1 (chemerin chemokine-like receptor 1)
- CREB3 (cAMP responsive element binding protein 3)
- CSF1R (colony stimulating factor 1 receptor)
- CX3CR1 (C-X3-C motif chemokine receptor 1)
- CXCL10 (C-X-C motif chemokine ligand 10)
- CXCL17 (C-X-C motif chemokine ligand 17)
- DNM1L (dynamin 1 like)
- DOCK8 (dedicator of cytokinesis 8)
- DUSP1 (dual specificity phosphatase 1)
- EDN2 (endothelin 2)
- EMILIN1 (elastin microfibril interfacer 1)
- F2RL1 (F2R like trypsin receptor 1)
- FADD (Fas associated via death domain)
- FUT4 (fucosyltransferase 4)
- FUT7 (fucosyltransferase 7)
- FUT9 (fucosyltransferase 9)
- GCNT1 (glucosaminyl (N-acetyl) transferase 1)
- GCSAM (germinal center associated signaling and motility)
- GCSAML (germinal center associated signaling and motility like)
- GDF15 (growth differentiation factor 15)
- GPR15LG (G protein-coupled receptor 15 ligand)
- HOXA7 (homeobox A7)
- IL23A (interleukin 23 subunit alpha)
- IL27RA (interleukin 27 receptor subunit alpha)
- JAM2 (junctional adhesion molecule 2)
- LGMN (legumain)
- LOC529196 (C-C chemokine receptor type 1-like)
- LRCH1 (leucine rich repeats and calponin homology domain containing 1)
- LYN (LYN proto-oncogene, Src family tyrosine kinase)
- LYVE1 (lymphatic vessel endothelial hyaluronan receptor 1)
- MADCAM1 (mucosal vascular addressin cell adhesion molecule 1)
- MCU (mitochondrial calcium uniporter)
- MIA3 (MIA SH3 domain ER export factor 3)
- MMP14 (matrix metallopeptidase 14)
- MPP1 (MAGUK p55 scaffold protein 1)
- MSN (moesin)
- MSTN (myostatin)
- MTUS1 (microtubule associated scaffold protein 1)
- NBL1 (NBL1, DAN family BMP antagonist)
- NCKAP1L (NCK associated protein 1 like)
- OXSR1 (oxidative stress responsive kinase 1)
- P4HB (prolyl 4-hydroxylase subunit beta)
- PGF (placental growth factor)
- PTGER4 (prostaglandin E receptor 4)
- PTK2B (protein tyrosine kinase 2 beta)
- PTN (pleiotrophin)
- PYCARD (PYD and CARD domain containing)
- RAC1 (Rac family small GTPase 1)
- RAC2 (Rac family small GTPase 2)
- RHOA (ras homolog family member A)
- RIPK3 (receptor interacting serine/threonine kinase 3)
- RIPOR2 (RHO family interacting cell polarization regulator 2)
- S100A14 (S100 calcium binding protein A14)
- SELE (selectin E)
- SELP (selectin P)
- SPN (sialophorin)
- ST3GAL4 (ST3 beta-galactoside alpha-2,3-sialyltransferase 4)
- STK10 (serine/threonine kinase 10)
- SWAP70 (switching B cell complex subunit SWAP70)
- THY1 (Thy-1 cell surface antigen)
- TMSB4 (thymosin beta-4-like)
- TNFRSF18 (TNF receptor superfamily member 18)
- TNFSF18 (TNF superfamily member 18)
- TREM2 (triggering receptor expressed on myeloid cells 2)
- VEGFA (vascular endothelial growth factor A)
- VEGFB (vascular endothelial growth factor B)
- WNK1 (WNK lysine deficient protein kinase 1)
- WNT5A (Wnt family member 5A)
- ZNF580 (zinc finger protein 580)
- ZP3 (zona pellucida glycoprotein 3)
